Set: GALLOWAY-MOWAT SYNDROME
Species: Homo sapiens
Database: Enrichr library ClinVar 2025
Set type: genes associated with a disease
Resource: https://www.ncbi.nlm.nih.gov/clinvar/

Genes (9):
WDR73, ENG, ZNF592, TP53RK, NUP133, WDR4, NUP107, LAGE3, OSGEP
